Disease: hemochromatosis type 1
Species: Rattus norvegicus
Database: Alliance of Genome Resources disease annotations
Description: A hemochromatosis that has material basis in homozygous or compound heterozygous mutation in the HFE gene on chromosome 6p22.
Identifier: DOID:0111029
Synonyms: hereditary hemochromatosis type 1; HFE1; HFE-RELATED CONDITION; symptomatic form of classic hemochromatosis; symptomatic form of hemochromatosis type 1; symptomatic form of HFE-related hereditary hemochromatosis
Parent terms: is a hemochromatosis
Evidence codes: IEA electronic annotation

Associated genes (2):
- Bmp2 (bone morphogenetic protein 2): implicated via orthology, IEA based on BMP2 (Hsa)
- Hfe (homeostatic iron regulator): implicated via orthology, IEA based on HFE (Hsa), Hfe (Mmu)
